Organism: Homo sapiens
Source: Harmonizome dataset CTD Gene-Disease Associations
Set type: disease
Association: gene-disease associations by manual literature curation
Measurement: association by literature curation

Genes (31):
CAT BDNF IL6 GRIN1 BCL2 DUSP1 CDH1 HTR1B DRD2 ERN1 UCHL1 GAP43 VEGFA JUN CTNNB1 EIF2AK3 HSPA5 EGR2 FOS GABRA1 MAOB PRKCB EGR1 EFNA3 CAPZB
DDIT3 NPY DRD1 CASP3 BAX NOS2

Gene list: Brain Damage, Chronic
Link: http://ctdbase.org/detail.go?type=disease&acc=MESH:D001925
